GO term: response to hepatocyte growth factor
Species: Rattus norvegicus
Database: Gene Ontology annotations
Description: Any process that results in a change in state or activity of a cell or an organism (in terms of movement, secretion, enzyme production, gene expression, etc.) as a result of a hepatocyte growth factor stimulus.
Identifier: GO:0035728
Synonyms: response to hepatocyte growth factor stimulus; response to HGF stimulus
Parent terms: is a response to growth factor
Child terms with annotated genes: cellular response to hepatocyte growth factor stimulus (19)
Aspect: biological process
Evidence codes: IEP expression pattern; IPI physical interaction; ISO sequence orthology

Genes annotated directly (5):
- Plau (plasminogen activator, urokinase): involved in, IEP PMID:21843593
- Errfi1 (ERBB receptor feedback inhibitor 1): acts upstream of or within, ISO
- Crk (CRK proto-oncogene, adaptor protein): involved in, IPI with Gab1 PMID:16187300
- Cdcp1 (CUB domain containing protein 1): acts upstream of or within, ISO
- Gab1 (GRB2-associated binding protein 1): involved in, IPI with Crk PMID:16187300

Further genes annotated to more specific terms (18):
Appl1, Appl2, Bcar1, Casr, Creb1, Crebbp, Cripto, Gclc, Gclm, Gsk3b, Hgf, Il10, Il6, Lgmn, Med1, Nrp1, Rela, Vil1
